# negative regulation of pancreatic juice secretion

Organism: Bos taurus
Source: Gene Ontology annotations
Aspect: biological process
Evidence codes: IEA electronic annotation

Any process that decreases the rate, frequency or extent of pancreatic juice secretion, the regulated release of pancreatic juice by the exocrine pancreas into the upper part of the intestine.

Genes annotated directly (3):
- A0AAA9TJD5: involved in, IEA
- NR1H3 (nuclear receptor subfamily 1 group H member 3): involved in, IEA
- WNK3 (WNK lysine deficient protein kinase 3): involved in, IEA

Identifier: GO:0090188
Parent terms: is a negative regulation of secretion; is a negative regulation of digestive system process; is a regulation of pancreatic juice secretion
Regulates: negatively regulates pancreatic juice secretion
